inner kinetochore
Saccharomyces cerevisiae S288C, Gene Ontology annotations

The region of a kinetochore closest to centromeric DNA which contains many CENP proteins organized in various subcomplexes including CENP-C, CENP-LN, CENP-HIKM, CENP-OPQUR and CENP-TWSX, but excluding the CENP-A containing heterochromatin.

Identifier: GO:0000939
Synonyms: condensed chromosome inner kinetochore; condensed nuclear chromosome inner kinetochore; inner kinetochore of condensed chromosome; inner kinetochore of condensed nuclear chromosome
Parent terms: is a protein-containing complex; part of kinetochore
Child terms with annotated genes: Mis6-Sim4 complex (1)
Aspect: cellular component
Evidence codes: NAS non-traceable author statement

Genes annotated directly (16):
- AME1 (Ame1p): part of, NAS PMID:32976599
- CHL4 (Chl4p): part of, NAS PMID:32976599
- CNN1 (centromere-binding protein CNN1): part of, NAS PMID:32976599
- CTF19 (Ctf19p): part of, NAS PMID:32976599
- CTF3 (Ctf3p): part of, NAS PMID:32976599
- IML3 (Iml3p): part of, NAS PMID:32976599
- MCM16 (Mcm16p): part of, NAS PMID:32976599
- MCM21 (Mcm21p): part of, NAS PMID:32976599
- MCM22 (Mcm22p): part of, NAS PMID:32976599
- MHF1 (Mhf1p): part of, NAS PMID:32976599
- MHF2 (Mhf2p): part of, NAS PMID:32976599
- MIF2 (Mif2p): part of, NAS PMID:32976599
- NKP1 (Nkp1p): part of, NAS PMID:32976599
- NKP2 (Nkp2p): part of, NAS PMID:32976599
- OKP1 (Okp1p): part of, NAS PMID:32976599
- WIP1 (Wip1p): part of, NAS PMID:32976599
